GO term: response to interferon-beta
Species: Gallus gallus
Database: Gene Ontology annotations
Description: Any process that results in a change in state or activity of a cell or an organism (in terms of movement, secretion, enzyme production, gene expression, etc.) as a result of an interferon-beta stimulus. Interferon-beta is a type I interferon.
Identifier: GO:0035456
Synonyms: response to fiblaferon; response to fibroblast interferon; response to interferon beta
Parent terms: is a response to cytokine
Child terms with annotated genes: cellular response to interferon-beta (9)
Aspect: biological process
Evidence codes: IBA biological aspect of ancestor; IEA electronic annotation

Genes annotated directly (4):
- A0A8V0ZER3: involved in, IBA
- IKBKE (inhibitor of nuclear factor kappa B kinase subunit epsilon): involved in, IEA
- PLSCR1 (phospholipid scramblase 1): involved in, IEA
- STAT1 (signal transducer and activator of transcription 1): involved in, IEA

Further genes annotated to more specific terms (8):
IRF1, PNPT1, CDC34, IFNAR1, UBE2K, HTRA2, UBE2G2, CALM1
